# DNA recombinase assembly

Organism: Xenopus tropicalis
Source: Gene Ontology annotations
Aspect: biological process
Evidence codes: IBA biological aspect of ancestor; IEA electronic annotation

The aggregation, arrangement and bonding together of strand exchange proteins (recombinases) into higher order oligomers on single-stranded DNA.

Genes annotated directly (3):
- rad52 (RAD52 homolog, DNA repair protein): acts upstream of or within, IEA
- rad51 (RAD51 recombinase): involved in, IBA
- dmc1 (DNA meiotic recombinase 1): involved in, IBA

Further genes annotated to more specific terms (1):
rad51c

Identifier: GO:0000730
Synonyms: Rad51 nucleoprotein filament formation
Parent terms: is a protein-DNA complex assembly; is a DNA repair complex assembly; part of double-strand break repair via synthesis-dependent strand annealing
Child terms with annotated genes: meiotic DNA recombinase assembly (1)
